Organism: Mus musculus
Source: miEAA, miRPathDB GO Biological process mature

microRNAs (12):
mmu-miR-582-5p, mmu-miR-135b-5p, mmu-miR-23b-3p, mmu-miR-34a-5p, mmu-miR-23a-3p, mmu-miR-34c-5p, mmu-miR-449c-5p, mmu-miR-135a-5p, mmu-miR-449a-5p, mmu-miR-532-5p, mmu-miR-449b, mmu-miR-511-5p

microRNA set: hormone biosynthetic process
